FAM19A3
Homo sapiens, miEAA, miRTarBase mature

microRNAs (14):
- hsa-miR-122-5p
- hsa-miR-1233-5p
- hsa-miR-134-3p
- hsa-miR-186-3p
- hsa-miR-216a-5p
- hsa-miR-3185
- hsa-miR-4318
- hsa-miR-4511
- hsa-miR-4648
- hsa-miR-4654
- hsa-miR-4769-5p
- hsa-miR-6716-5p
- hsa-miR-6758-3p
- hsa-miR-6778-5p
